Organism: Homo sapiens
Source: Harmonizome dataset BioGPS Cell Line Gene Expression Profiles
Set type: cell line
Association: gene-cell line associations by differential expression of gene across cell lines
Measurement: gene expression by microarray

High expression (1153):
LGALS13, CD247, CIAO3, TYMS, CTSG, ZNF510, SIRPG, ATAD5, LCN1, TADA2A, RAD51D, TESPA1, EBLN2, GRK3, SFI1, WDR76, INCENP, CEP72, FGF17, LAMP3, PTPN7, LRIG2, TRAF3IP3, GPR17, ICAM4,
CD34, CD3G, FLT4, LCK, ZNF264, SPPL2B, GNAQ, BRCA2, POLQ, TTLL3, HAUS5, GIMAP4, TAL1, EPHX2, WT1, CDKN2D, ATP8A2, CASP2, SPACA9, YOD1, CD1D, CD1A, EXO5, TSPOAP1, PDE6B,
CD4, CAMK4, PTPRC, CCDC15, TRIM66, NPHP4, CMAHP, SH3TC1, ARHGAP19, ASIC1, C8ORF60, CYP2B7P, ELOVL5, MPHOSPH9, EXOG, RAD54L2, RB1, SIVA1, CPLANE2, GUSBP3, FAN1, ZBED4, CNKSR2, VANGL1, CHD3,
CEP70, PCM1, EWSR1, ABHD17B, RNASEH1, NUCB2, HNRNPH1, RAP1GDS1, KLHL26, RNASEH2B, TRAF6, DDX28, ZNF280D, TCF12, SMC2, R3HDM1, VAMP2, TUBGCP5, ARRB2, CCDC88A, RUNX1, TOE1, GOLGA8H, HNRNPL, USP1,
IDH2, ENOSF1, NFATC2IP, NAA16, ZBTB25, POLR2J4, ZNF324, RBBP4, SFSWAP, DDX39A, CPSF6, STAU2, CKLF, CEP63, ANAPC2, SHQ1, EIF3M, SKIC8, PRKCH, TRIM14, ARID1A, POLE3, CNOT1, RCBTB2, ZNF43,
ASF1A, NUP210, KIF15, MCM6, KLHL27, STMN1, TFDP2, CTCF, HDAC1, TRAC, SKA1, CTR9, TNFRSF4, ZNF592, TCF7, LAX1, CD28, CTSW, VAV1, LLPH, ITGB2, DENND1C, RGCC, RASGRP1, BAHCC1,
CBX2, SLC6A13, LAIR1, CAMK2B, LRRC37A4P, RUNX1-IT1, TRMT2B, CD177, SEC31B, BIN2, HOXD13, SLC25A28, DEF6, UBASH3A, ATP2A3, ZAP70, IL2RG, SMIM8, CEP97, NKG7, GFI1, PECAM1, GIMAP5, GIMAP6, THRAP3,
NDST3, CD1B, SLC46A3, CD6, CD7, ADCYAP1R1, ZNF586, SYCP2, CES3, ITK, SLC12A6, NPIPB3, CLUHP3, CCDC88C, TXNRD3, MVB12B, SELL, DOK2, PELI2, BATF3, BCL11A, ANKRD36B, ACAP1, ZNF273, DCAKD,
SLA, XRCC3, NEIL3, MAPK14, ITGA4, CYP4F2, SIKE1, IL17RA, ARHGDIB, MAP4K2, XPO4, ADA, TOX, ZSCAN32, ODF2, RPS7, DCAF15, UBE3A, HCFC1, RAG1, MIA2, NFYA, POLG, FLJ42627, SMARCA4,
ZBTB40, ZNF304, ZNF675, PRPF31, GTF3A, NKX3-1, LCP2, SCMH1, USP7, BRD9, TRIM21, TERT, TRA2B, MDM4, PAICS, FNBP1, RFX7, MAP3K2, TTF1, INPP4A, MARCHF6, PPP6R1, GAS2L1, C1orf174, NFATC3,
RBBP6, BID, CEP135, CXXC1, LIG1, PPP2R1B, LOC399491, RANBP9, CABIN1, KCTD13, C9orf78, ZNF587, HTATSF1, RBFA, DDX41, PSD4, NXF1, MLH1, MRPL9, HP1BP3, ZNF22, SLBP, SMG1, ARMC1, ESD,
SMG7, UTP20, LCP1, ZNF266, PARP16, SFPQ, CYP1A2, TYK2, COPS7B, GZMA, SF3A1, EIF4A1, DDX24, SET, EPM2AIP1, DLEU2, LOC283683, RAG2, LEF1, CD5, DPY19L2P2, INKA2, DUSP13B, ABCG1, RAB33A,
CNR2, POU4F1, N4BP2L2, AIF1, SH2D1A, LRRC37A3, TRBC1, SOSTDC1, IGLL1, CHST11, ZNF276, LOC100272216, RNF122, ITM2A, LDLRAD4, GRAP2, STAG3L1, PSTPIP1, CD3D, CD3E, ALDH1A2, FGF9, XPNPEP3, URB1, TRAT1,
SCAF4, NEU3, PAX9, NOD1, TENT5C, CD1E, CD1C, USP20, STK17B, CD2, TARP, E2F2, CRLF2, FYB1, FAABTP, ZNF862, TSPAN7, SEMA4D, LINS1, BCL11B, CCP110, BOLA1, TLK1, FOXRED2, MSL2,
STIL, ELMO1, CYTH1, SRP72, NKTR, NUP188, BRCA1, SATB1, IKZF1, SLC25A15, PRKCB, PRPS2, RBM12, CFAP20, ANP32E, H2AZ1, SRSF10, NUP50, SRSF6, EVL, CPSF1, MAT2A, EP400, BUB1B, PLCB2,
PTPN6, DGKA, TROAP, METAP2, DDX11, ASH2L, PAXBP1, SELPLG, TRIT1, XPNPEP2, NUP62, DCLRE1C, XPNPEP1, KCNAB2, POLE, ZNF518A, NSD2, CELF2, LETM1, RFC4, PHF8, TRIM13, TDP1, MAZ, POM121,
SLC29A1, KMT5A, NEK1, NBEAL2, PIKFYVE, ZNF232, PPP6C, DYRK4, MPHOSPH8, EXOSC9, GRSF1, PRPF18, ROCK1, GJC2, GALNT12, MCM3, TEX30, MBNL1, ILF3, KIF14, ICAM2, CHEK1, RFWD3, MCM3AP-AS1, LOC100507424,
ZWINT, YLPM1, NASP, BRF1, SSRP1, ZNF551, PTP4A2, BPTF, DDX46, JAM3, SRPK1, HTRA2, MRPL16, FDFT1, KLHDC4, IRAK4, HNRNPUL1, ARAP2, ANKZF1, PDPR, VAV3, LOC155060, RNF125, DOCK2, CXCR4,
CIDEC, CD84, ATP1A3, MTNAP1, MTA2, FAM184A, ZCCHC4, CD96, LAPTM5, PVRIG, INO80D, PRKCQ, MGAT4A, YPEL1, STAT4, MYB, ZNF331, TMEM131L, BRIP1, ZNF136, SCAND2P, ATAD2B, MTO1, GPATCH1, CEP83,
CDK12, PIK3R1, POLE2, FAM111A, FANCA, PCNT, FBXW12, CARD8, MLXIP, HMGXB4, FDPS, STIM1, PUS1, GINS3, QRICH1, NAE1, CLPP, TCP1, STAR, CDC45, ZNF107, HNRNPR, TSEN2, ZNF85, SSBP3,
CHD1, CMTR1, RBM5, MBD1, CWF19L1, ADH7, ANKRD36, PSMB8, RAD54L, CASP10, CCNA2, AGER, CNPPD1, CBX5, TERF1, RRM2, E2F8, TTF2, TELO2, IP6K2, FANCI, PRUNE1, ACAD8, TPRKB, PRKAB1,
OGT, IFT22, ME2, ZNF443, PILRA, DNA2, BUB3, CYFIP2, SPEN, ACTMAP, PRPF39, XAB2, PLPBP, RPAP2, MNS1, DPP8, DNMT1, NEURL1, NRN1, KLHL7, PPP2CA, HPF1, TOPBP1, VRK1, PPIE,
PMS2P3, MCM2, RTF1, RIF1, XRCC5, ACADS, TBCD, SIAH2, HMGB1, SMCO4, GLE1, GPA33, TRD, DCAF1, EPHA3, MAT1A, NFATC1, APBB3, SIT1, ALOX5AP, ADA2, LTB4R, IRX5, SLIT1, TP53TG5,
LGALS9, NCKAP1L, VAMP1, STAG3, NINJ2, ADAMTS6, FMNL1, TM6SF1, MPPED2, ARHGAP15, ZNF529, BEND5, TAC3, FRYL, LCT, CENPU, GRAMD4, CCDC186, DNAJA4, DIAPH1, RMND5A, SLC68A1, TIPIN, STXBP2, GMCL1,
CORO1A, AKAP8, GRK6, KRI1, CBLL1, ZNF671, LNPEP, PTBP2, PAK1, WRN, PPIG, SSBP1, SRSF2, PPP6R2, ZNF839, CDK5RAP3, WDHD1, CNOT9, ACIN1, THOC1, PGAP1, ASPM, AFG2B, EIF2B1, THAP1,
CCNL2, GOLGA4, FAAP24, ANP32B, C2CD3, PHF11, LIMS2, DCP2, NAA15, ZNF292, NBPF10, PHC3, HIPK1, NOL9, MRNIP, KCNH2, ARNT, SREK1, SRRM1, CEP350, HADH, ANGEL1, MOCS1, MTF1, NABP2,
TOP3A, PCCB, PNMA3, MPPE1, ANKRD49, HTT, HEATR3, RFX5, DDX23, IGFBP2, TUG1, THYN1, GPATCH2L, TTI2, LSM2, MED28, TGS1, MTRF1, ARHGEF1, SLC30A3, OMG, CTNNBL1, KNTC1, COPS3, ABHD18,
ZEB1, PAK2, ATR, MTF2, ARHGAP4, ZNF286A, PKD1P1, CEP85, NUP98, PRKD2, ACSBG2, SYK, PODNL1, CD72, HOXA7, RUBCNL, GPR65, PLCL1, CHI3L2, APBB1IP, PRM1, CYP1A1, GABRB3, KCNK5, ARHGAP45,
NAP1L2, CBFA2T3, MAP4K1, CD37, FXYD2, FBXW7, GMFG, SARDH, BCL7A, BATF, MATK, XAF1, CD48, CD79A, CCR7, IQGAP2, EEF2KMT, ZNF14, PTPRCAP, SSBP2, MCM9, ATF5, CHST12, DSCC1, DRG2,
TOMM22, OTUD4, DPF2, TARDBP, ACACA, FGF21, ZC3HAV1, VPS13A, RPGR, BCCIP, SNRPN, CDCA8, ARFGAP1, WWOX, SF3B1, H1-10, UPF1, MCM5, NGLY1, TIA1, PIGP, NARF, RAD21, PRP4K, UBR7,
AAK1, RPAP1, RASGRP2, TMEM109, PSMA3, KAT6A, R3HCC1, NCAPG, HOXA6, SMC5, SPG21, UBXN1, SNRNP25, OGFOD2, PARP8, HMMR, CCNL1, ARHGEF6, CDK6, WDR59, TIMELESS, TMPO, MAPRE2, IFNAR2, PIGZ,
CASZ1, ZGPAT, TRPM6, ECI2, CPSF7, SUB1, CHAF1B, ZNHIT3, ITGAL, SKP1, IFT122, NRL, NUDT1, NAT10, CACNB3, DDX25, UBR2, CASP8AP2, NAAA, PHF20L1, ZBTB14, CD8B, HECTD4, KBTBD11, SLC7A1,
FAM193B, ENO2, CDC123, TLE3, HSPD1, ETS1, SAMSN1, OXCT1, APTX, EVI2B, ZBTB11, ARHGEF7, PSIP1, E4F1, PIDD1, RBMX, IL9R, AP1G2, GINS1, PAQR6, PSMG1, CDC7, ARL5A, CELSR3, TSPYL5,
CHRNA3, POU2AF1, CD52, CD53, FRAT1, IRAG2, PMS2P2, ARHGAP25, SKAP1, MFNG, SAYSD1, RHOH, TNFRSF8, SMA4, PIGL, LYRM9, SASH3, PTK2B, RAB4B, LIPE, BAZ1B, ATXN2L, SLC19A1, MRM3, GNE,
CDT1, PAXIP1, DNAAF11, FANCG, CELA3B, RASA2, ERO1A, PTMA, FTSJ3, GRIN1, FECH, NUSAP1, ZNF74, TXLNGY, ZNF195, B3GNT2, YJU2B, NFX1, PCNA, MDN1, WFDC8, RPS23, SND1-IT1, LIG3, DCUN1D2,
NAPG, MGC12488, IDH3B, DUSP2, CCND3, ALOXE3, EIF4EBP2, TCF3, HLTF, CCDC59, B4GALT1, TBC1D10B, SRSF1, PNN, TASP1, SAXO6, TSPYL4, RHOG, RNF126, CCT2, EXOC5, NDUFAF1, PGGHG, CD47, RUFY3,
INTS6, RCOR3, PRPF38B, KPTN, ASRGL1, SECISBP2, DDX52, POLR2D, GRPEL1, SMARCC1, NR2C1, KANSL2, GTF3C5, WAPL, RIOK2, GTSE1, PPP4R2, COPS4, GTF3C3, AARSD1, XYLB, CCNF, RADX, RXRB, FCF1,
EIPR1, ARHGAP11A, SUPT16H, EDC4, GBX1, SRRT, MYD88, BORA, RRN3P1, NSUN5P2, CEP55, PRKRA, CENPE, XRCC1, GAR1, DGCR8, COMMD3, CPT1A, YTHDC2, ICAM3, SLC39A8, ASF1B, SLC4A4, LSS, ZNF154,
ZNF692, HCLS1, RBM10, EIF5, TNFAIP8, TAOK1, APOL6, CHRNA9, LIME1, EFHD1, KIF21B, GNA15, LINC00339, POLM, PPP2R3B, RIPOR2, TEX13B, MAL, GAS2, OTUD3, RALGAPA1, OSBP2, METTL3, CYTH4, BMP2K,
MCM10, HNRNPU, TMEM70, TRGV5, RAPGEF1, CENPO, ERCC5, CCZ1, TBCCD1, LANCL1, TARBP1, HNRNPD, THOC2, BRAF, MTMR6, MDC1, CCDC170, MRPS31, SEPHS1, PPP4R3A, MCCC1, CTDP1, ING2, ANKEF1, TDP2,
PHF10, ENPP4, HSPA14, DHX9, RANGRF, UIMC1, TPP2, CD8A, IFT88, NUP160, MAGOHB, FNBP4, NKX6-1, RABL3, TMEM209, PIEZO1, RFC5, ZNF32, LZTFL1, MCM4, RPA1, RRM1, N4BP2L1, IGHD, DAP3,
HLA-DOB, CEMP1, TAF1C, XPO1, ABCE1, DHX38, MYCBP2, KIF18B, IKBKB, SAC3D1, SEH1L, TMEM80, ARID4A, CENPM, FCHSD2, UBN1, FKSG49, FUBP1, INTS9, PAN2, FBXL12, DHX15, RBM19, GABPA, CEP104,
GPATCH8, TRIM28, KATNB1, PHIP, TUBA3C, SPTBN4, NOP10, RFC3, KDM4B, ZNF767P, NUP54, OBSCN, OR10H1, PAFAH1B3, MTPAP, DLX4, ASB7, PIP4K2B, NUTF2, GPR153, PA2G4, FCHO1, POLR2B, EAF2, PTPN22,
WAS, ENTREP1, LTA, IL2RB, ZCCHC8, ALDH5A1, KIF11, VRTN, RAD51, RNF130, NUP43, CALR, HNRNPA1, GLRX, PDS5B, ST3GAL1, C6orf15, MRPL39, DHX30, UBR4, EXOSC8, MED6, L2HGDH, CAPRIN1, PPIL2,
MAK16, SSTR4, CLASRP, BRPF1, ZNF202, GOLGA8B, IFT54, MELK, CDC25A, ACVR2B, SRSF5, DNAJC9, HNRNPDL, ARHGAP33, CYP3A4, NDUFC1, POLB, CPN2, SERINC5, BLM, BAP1, KCNJ5, RPA2, CRLF3, EZH2,
ANAPC1, IGLL3P, NDUFB6, DHODH, RNF138, ZNF83, GSE1, POLR2C, PILRB, HUWE1, DCAF11, PEX1, RABL6, BAZ1A, CDK11A, PDK1, SON, TP53I11, ADARB1, NFKBIB, CHRNB2, POLD3, USP34, CEP250, ROBO4,
NCAPG2, HNRNPA3, ZBTB35

Low expression (452):
ENTREP3, ACOT9, TK1, TMEM165, PLOD3, GNA11, DHX32, COA3, C11orf24, COX7A2L, PRDX6, YIPF4, SOCS5, SLC35D2, ECI1, RAB13, CDC42EP4, SIK2, PTPN12, LAMC1, NUDT9, GBA1LP, NDUFB7, ERI2, APBB1,
RIPK2, SLC25A13, FBXO11, MORC2, MCFD2, S100A11, ASPH, ALDH7A1, RALB, LMNA, TPD52L2, ITGB5, RAP2A, PFKM, CAST, DST, TMED1, ZNF274, TNFRSF12A, LHFPL2, CHST3, MGAT4B, TSPO, SEPTIN10, PLOD1,
MSH2, MS4A12, CDC14B, SLC10A3, PON2, GLB1, P3H4, PHYH, XBP1, ATP2B1, TNFAIP1, DENND2B, PPP3CA, DNASE1L1, CTTN, MACIR, ITGB1, TULP4, PPIC, NECAP2, SKAP2, RAB5B, TRIB1, ZNF768, ATP1B1,
PLXNB2, RHBDF1, NFE2L2, DCAF6, UNKL, LGALS3, ADAM9, RTL8C, EHBP1, SEC11A, PIP4K2C, DNAJC7, ARHGEF12, ZBED8, CSNK1G3, CRK, P4HA2, CAPN2, NFE2L1, MSH6, RCC1L, RIC8B, DYNC1LI2, PLS3, UGCG,
TTC23, PHLDA2, YIF1A, JMJD4, DAD1, ACVR1B, PRKCI, CD59, ECPAS, UEVLD, ITGAV, FKBP9, KDELR2, ANXA5, TSLIG3A, PPDPF, UGDH, CYP51A1, TAPBP, APOBEC3B, PSEN2, NCKAP1, CAMSAP2, ANXA2P2, RAI14,
SGCE, CRYBG3, UPP1, CBR1, ENAH, DYNLT3, ARMCX5, PIR, WASF1, SEMA4C, TEAD4, ETFA, STEAP3, TOB2, TSC22D2, KDELR3, EIF3I, SLC9D1, LRRC49, DPY19L4, SMAP1, APLP2, RND3, DNAJB4, VCL,
CD63, GADD45A, CTNND1, PLIN3, RAB1A, ZFP36L1, GNG12, AK1, TSPAN4, CALM2, GRN, SLC33A1, RHEB, EHD4, SUN1, TPRA1, KLF6, CASK, ASAP2, DEGS1, SEC22B, DAG1, PRDX4, DSTYK, PTK2,
TSPAN3, AMOTL2, NPTN, TFE3, WWC3, TGIF1, FSCN1, CLIP1, NGRN, TUBB6, ARHGAP12, BFAR, ATP9A, IL6ST, ZNF629, CD151, KLF3, CNOT4, FNBP1L, AGRN, TMEM115, B4GALT2, IPO7, PPM1B, SEC31A,
SNX7, LAPTM4A, DYNC1I2, DENND5A, ANXA2, GPC4, TMED9, CYFIP1, C1GALT1C1, BTG1, LGALS3BP, SNTB2, CKAP4, S100A13, COL16A1, HSD17B12, RABAC1, UBE3C, WDR45B, TVP23B, GNAI1, PNRC1, KLC2, CTSL, MYO10,
CNPY2, H2BC12, MAP4K3, DOCK1, SH3BP4, NR2F2, NFIB, BAX, ROBO1, TSPAN6, RAB5C, HTATIP2, FNDC3B, GMPPA, RBFOX2, YAP1, INPPL1, MARCKS, PHLDA3, SOWAHC, CDKN1A, DDAH1, PYGL, SPTSSA, SDC1,
TIMM8A, STYXL1, TMED7, DCUN1D4, ABCF1, ZCCHC14, RHOB, MAGT1, VTI1B, NBL1, CORO1B, MEPCE, CTNNA1, TNS3, PLOD2, SDC4, GOLM1, SERPINB6, STK3, ARPC1A, PRSS23, EXD2, TMEM184C, CLCC1, EXT1,
ASAP1, TSC22D3, IFT20, PAIP1, WDR45, CSRP2, S100A6, HIF1A, ZNF140, CEBPD, RNF103, ATP6V0D1, ACP6, TJP1, IRAK1, CCND1, LEPROT, BAZ2B, APP, GEMIN6, SHC1, CEBPB, EFNA1, TBC1D9, CITED2,
LAMB2, KANK1, REEP5, TSPAN31, EIF4G3, GULP1, MAPK8IP1, CDC42BPB, ASL, STAU1, RHOQ, FXR2, RPL12, FERMT2, POT1, LAMB1, SLC30A1, EPS8, YES1, SKIC3, PPP1R26, NPC2, CRTAP, PAM, MPDZ,
UBE2D1, STARD13, DYNLT1, MAP1B, CRAT, NME3, OXR1, PPP1R3D, HOMER3, RETREG3, PARVA, UGP2, TIMP1, TPCN1, RYK, ACTR6, TAX1BP3, VAPB, PREPL, CALU, BCL2L2, BBX, AKAP12, TFG, ANXA7,
SCRN3, ACTN4, NACC2, TRIP10, RIDA, CAV1, PGM3, FTO, BMPR1A, ITSN1, IL13RA1, OBSL1, LEPR, MDFIC, NAGLU, SPATS2L, TRIM68, EPAS1, ME1, ZSCAN16, MGST3, CLEC1B, WDR13, SQSTM1, PIGT,
TXN, SERPINH1, TP53I3, MOCS3, PEMT, PHACTR2, PERP, ZNF223, BCL6, WWTR1, BMP4, WWC2, LASP1, PEG10, KIAA0319L, RRAS2, HSBP1, YIPF6, DPY19L1, ABTB2, ITGA6, OAZ2, IGF2BP2, ADK, ACVR1,
SEMA3C, TIPARP, CCDC51, SLC17A5, HLA-B, QTMAN, DLG5, CST3, PCYOX1, RGS3, OSER1, NUAK1, UBE2H, GALNT10, SSH1, CTSB, VASP, JUNB, HBP1, COX5B, CD44, SEC23A, RNF13, RPL41, CRIM1,
EFR3A, ID1, EIF4EBP1, PXN, TRIM44, SLC39A14, GNA12, H2BC6, SGMS1, IFNGR2, MYO6, MYOF, BHLHE40, STK25, NRIP1, FZD7, CAV2, MET, RHBDF2, PCK1, RAD23B, TBC1D16, GATAD1, TM4SF1, CPNE3,
ZYX, MAP4

Set: JURKAT
Human T cell leukemia, established from the peripheral blood of a 14-year-old boy with acute lymphoblastic leukemia (ALL) at first relapse in 1976; often this cell line is called JM (JURKAT and JM are derived from the same patient and are sister clones), occasionally JM may be a subclone with somewhat divergent features. (BRENDA Tissue and Enzyme Source Ontology, BTO_0000661)
